Organism: Homo sapiens
Source: Rat Genome Database disease ontology annotations
Evidence codes: EXP inferred from experiment; IAGP association of genotype and phenotype

Genes annotated directly (3):
- GLRA2 (glycine receptor alpha 2): IAGP from ClinVar
- EGLN1 (egl-9 family hypoxia inducible factor 1): EXP from CTD; IAGP from ClinVar; IAGP from OMIM; 8 more
- EPAS1 (endothelial PAS domain protein 1): IAGP from ClinVar PMID:25741868

Disease: familial erythrocytosis 3
A primary polycythemia that has material basis in heterozygous mutation in the EGLN1 gene on chromosome 1q42.
Identifier: DOID:0080338
Synonyms: ECYT3; EGLN1-RELATED CONDITION; GLRA2-RELATED CONDITION
Parent terms: is a autosomal dominant disease; is a primary polycythemia
